hsa-miR-4501
Homo sapiens, Harmonizome dataset TargetScan Predicted Nonconserved microRNA Targets

Link: http://www.targetscan.org/cgi-bin/targetscan/vert_70/targetscan.cgi?mirg=hsa-miR-4501
Set type: microRNA
Association: target gene-microRNA associations predicted using nonconserved miRNA seed sequences
Measurement: association by computational motif search

Genes (384):
CCN4 B3GALT5 WFDC8 HSD11B1 CDNF MSI2 SLFN5 CYP2C9 ADH5 ZNF124 TRIM13 TXNDC16 CFAP58 CISD1 MCIDAS NAAA SRD5A2 PHLDA2 ANKRD18A DEFB118 HIF1AN PGCKA1 RACGAP1 NETO1 DMP1
MAGEA2B ACOX3 CPAP ADAMTS19 TMEM14A KRAS OPRK1 NKX3-1 KIAA0586 AGTR1 OVOL1 GNG2 LCP2 CD58 CCPG1 PGBD3 AVPR1A MAGEA2 LRRC2 SLC16A10 MYO5B CRISP1 PDIA6 IPPK TPGS2
MMP3 RIMS2 ZNF20 AP1S2 VPS8 TEDDM1 PAQR9 KCNC2 CPE RBBP4 AXL KLHL42 TMPRSS11A WIPF3 ASMTL RHO PIK3C2A YWHAB RRP1B SLC49A4 RFX6 PPM1L SLC10A7 TMPPE TMEM202
DDX55 EHHADH BRCC3 CLU SNAP23 NXPH2 FBXO6 CDC14B PPP1R8 HEPHL1 ARL4D RRAS2 PIGM GBA3 GPR3 IFI44L USP51 FBXO9 SH3KBP1 REP15 GNPDA2 OR51E2 PLA2R1 NRP2 YAP1
NHLH1 RSAD2 PDK2 TEX19 RPS23 PKHD1 LINC02915 NR5A2 ZFAND1 SLC19A2 ABTB2 LOXL2 RPL37 MAP3K7CL LPP FYTTD1 LRRTM3 IL22RA2 BTAF1 TNFSF13B PLAG1 ARFGEF1 PDLIM5 TSPAN12 RAB21
ERO1A NOC2L DUSP14 DYNC2I1 TKTL1 MZT1 SRI TMEM248 KATNAL1 S1PR2 PALLD RBM7 HAUS5 SPAG6 TPD52L1 FOXA1 LVRN RAB2B JCHAIN OSBP TCAIM SIRAL2 PGRMC2 SNRK GCOM1
SPINK9 EXTL2 DLG1 PDCD2 PTGDR GABRG1 CAPZB COPS9 FGD6 TBC1D15 PWWP2A MTRF1 PHKB ZNF546 LMF1 TCF21 PTGER4 TRPV4 ZNF780A RPGRIP1L WWP2 ZNF655 ZNF667 CCDC30 CTHRC1
CYP4F3 C7orf33 ZNF501 GRHL3 MUL1 PAIP1 ONECUT2 ANOS1 ZNF483 CYP4F2 APLN VPS37C ZDHHC2 RPP30 RAB13 SH2D1B KRT4 TLX2 BIRC6 NEO1 FRZB NKAIN3 ACER2 SLC13A2 ALG5
RNF157 PLET1 ANGPTL3 EFNB2 ARPP19 ITPRIPL2 LCLAT1 CNTRL PAGE4 CIMIP6 NSD3 THAP6 CNOT8 AUP1 NT5E ZNF43 STAT1 TCF24 SUMO3 ZNF780B ELOVL7 AP5M1 FBXO22 CCDC117 LPIN1
KDM4C TRMT10A ITGB1 STC2 POLDIP2 MRPL43 NOTCH2NLA ALG9 PMS1 MAPK13 CHST11 SCN1A USP13 ZNF718 ERGIC2 CD109 CCDC77 DST CLCN5 GALR1 ZC3H12B LRAT DPH2 PRDM2 KANK1
CELF3 BCAM NDUFAF4 PXDN ITGAD CTCF UQCR11 PPM1K ARHGEF28 RMI1 KNSTRN RTRAF TM4SF4 NT5C2 DMKN TMED4 C6orf47 SPPL3 TIFA ZFR2 FCRL4 CNOT7 PARPBP AHSA2P PXDNL
SRGAP2 ZFP28 RAB37 PISD ABL2 PKIA GRHPR POLR2D MYOCD ANTXR1 SPHKAP ZKSCAN1 OSMR WLS SIRT3 DNASE2 PLXNA4 SYNJ2BP FKBP9 U2SURP SYNDIG1L G6PC1 SLC30A6 NKD1 TOGARAM1
SLC15A4 RNF217 RAF1 TESMIN IRS2 C20orf203 GDF11 SOWAHC DPYD PTAR1 CEP15 SOCS5 COL6A6 PPP1R16B SLC33A1 USP7 DCUN1D1 MYF6 FGB PURG CHRM1 PIGY LIPH CDPF1 ATP9A
C21orf58 KIAA0825 ELOVL6 ZNF697 ATPSCKMT URB2 LINC02874 AKR1D1 LYST BCL2 DCBLD2 MTF2 RNF207 UFL1 CNNM3 SERPINB8 CXADR CRISPLD1 CACHD1 NDFIP2 NDRG4 CREB1 PRICKLE2 SLC8A3 AKIRIN1
LYRM4 NDUFB4 FMN1 MCM6 TMEM65 POU2AF1 SLC30A8 TMEM220 INTS7 TRIM36 SLC28A3 PPP2CA PRDM15 SCOC STC1 TCHP GBP3 DDAH1 MED21 ZC3H6 SEMA3D CERS5 MYH11 CSF3 MZT2A
MIB1 MAGEB3 ASB7 HS6ST3 TARS1 CLN8 STAU2 ZCCHC4 CSMD2
